WP_RUBINSTEIN_TAYBI_SYNDROME_1
Homo sapiens, MSigDB 2026.2.Hs, WikiPathways

Rubinstein Taybi syndrome 1

Exact source: WP5367

Members (15):
CLOCK, PCNA, DDX21, CREBBP, BMAL1, MAFG, NCOA3, CREB1, ALX1, FBL, NPAS2, SMAD4, POLR1E, FOXO1, IRF2
